MAFF (MAF bZIP transcription factor F)
Homo sapiens, ChEA3 tissue library, innate immunity

Content: genes co-expressed with the factor in samples of this tissue

Co-expressed genes (300):
PIM3 ATF3 PLK3 KBTBD8 SLC25A33 BTBD19 CD83 MAFK IRAK2 PHLDA2 STARD8 TP53BP2 RABGEF1 NDEL1 USP12 IER5 TMEM88 PRKAG2 SACK1G KDM6B HIC2 IER3 SCML1 PIM1 NFKBIZ
ETS2 JOSD1 ZBTB43 SAV1 ABL2 KLHL21 REL JUNB TGIF1 MAP2K3 RASGEF1B PLEK BCAR3 INSIG1 STX11 WHAMM RASSF5 F3 NFKBIA PDGFB CXCL8 ZC3H12A FOSL1 PPP1R15B SRC
RIPK2 TNIP2 RGCC CHFR BAG3 ACSL5 CSRNP1 ZNF267 ZNF316 RHOF NRIP3 OTUD1 MAFG TNF COQ10B DNAJB5 NFE2L2 CSF1 CXCL2 TLNRD1 PURB FLCN RIOX1 YRDC IMPDH1P10
NR4A3 INHBA ARID3A CWC25 CEBPB DPH1 RHEB SLC25A25 FKRP PPP2R2D GADD45B HBEGF CHST7 TICAM1 SNX9 LIF MAP3K8 SDC4 CCRL2 LONRF3 BTG2 NAF1 PTGER4 FNIP2 RUNX1
ANKLE2 ARL8B NUMB LRCH1 IL6R NFKBIB DOT1L JARID2 PXDC1 FBXL12 PPTC7 PPIF ZNF697 STX3 CRLF1 JUN PALM2AKAP2 NR4A1 FOSL2 RAP2C TEKTIP1 E2F6 PBX4 LCP2 EPOP
PLAUR UPP1 SLC25A34 RP1-47A17.1 NFKB2 CXCL3 RP11-456P18.2 ZNF274 GCLM CYB5A TCHH TMEM217 MREG CFLAR RYBP OPA3 ZC3H12C RILPL2 TNFAIP3 NFKBID RBM47 KLF10 SBK3 BCL2L1 GADD45A
RP11-288H12.3 AMPD3 TRAF1 RFFL SCARF1 YBX3 BTG1 DNTTIP2 LITAF RP11-465B22.3 GMEB2 PTGER2 CYTH1 GPR3 REXO1 TIPARP EIF1B CCL4 KLF5 DYNLT4 ADORA2A PRAMEF19 UBAP1 STK10 ARHGEF2
CCL3 ETV3 DUSP10 ETF1 ZNF335 FLT1 EIF1 ZNF513 BHLHE40 USP36 PRDM1 N4BP3 APBA3 B4GALT1 AKIRIN2 FBRS C17orf107 GLA AP5B1 SAMD4B ID2 CH17-472G23.4 HCAR3 EMD ICAM1
MCOLN3 HES1 COX17 SLC16A6 STX18 SMAD7 CCNK GEM SLC11A2 RP11-486B10.4 OTUD4 TBC1D8 TTC7B EAF1 HLA-L ZNF317 BCL7B TAF13 SH3BP5 ITGAX PDE12 ELF4 SLCO4A1 SLC19A2 MECP2
MMP19 MAPK13 HIC1 ZNF800 EGR4 ARFGAP3 CHMP1B NFKB1 NRP2 WBP4 RIT1 PRRG3 RELB SGMS2 SQSTM1 RP11-120K18.3 WTAP ATP2B1 TANK MSANTD3 MIDN KLF9 KCNJ3 NINJ1 LDLR
FADS3 VPS37C KLF6 IGHMBP2 IL1A ADNP2 AP1S3 ELOVL7 GCNT4 SRF FAM107B UXS1 TNFAIP8 SERPINB2 GPR183 ICOSLG IL4R RELT TJAP1 PLAGL1 IL36RN TBC1D10A PNRC1 MGLL SYAP1
CHMP4BP1 SERPINB8 SGPP2 IL1B ELOC NPLOC4 NCR3LG1 MED15 CCL20 ATP1B3 CDKN1A DAGLA B4GALT5 RP11-153M7.3 TJP2 DHX34 OSM PLEKHM2 SERTAD2 ZFP36 ZNF787 SPATA2 ZSCAN5A FAM53C PMM2
